CIZ1 (Homo sapiens): relations recorded in MSigDB transcription factor motif sets

CIZ1 has its expression controlled by ESRRA; JUN; MTF1; PAX4; PITX2; SREBF1; TP53; ZEB1.